H2AFZ skeletal muscle myoblast hg19
Homo sapiens, Enrichr library ENCODE Histone Modifications 2015

Set type: genes marked by a histone modification in a cell type, from ChIP-seq
Resource: http://genome.ucsc.edu/ENCODE/downloads.html

Genes (1999):
AAGAB, AARS1, AARS2, AARSD1, ABCA3, ABCA5, ABCC4, ABCD1, ABCD2, ABCG2, ABHD1, ABHD11, ABHD5, ABRA, ABTB1, ACAD10, ACBD3, ACOT8, ACOX2, ACP2, ACSF3, ACTR5, ADAM15, ADAM17, ADAM23,
ADAMTS3, ADAMTS6, ADAR, ADAT3, ADCY2, ADGB, ADK, ADORA3, AEN, AFG3L1P, AGBL4, AGFG2, AGGF1, AGK, AGO3, AGPAT4, AGPS, AHR, AIFM1, AIM2, AIP, AK7, AKAP9, AKR1C8, AKR7A2,
ALAS1, ALDH1A2, ALG10B, ALG8, ALG9, ALKAL1, ALKBH3, ALKBH4, AMACR, AMZ2, AMZ2P1, ANKRD17, ANKRD31, ANKRD42, ANKRD65, ANKRD9, ANO10, ANO5, ANP32B, ANTXR1, AP1AR, AP3S1, AP5S1, APH1B, APOBEC3C,
APOD, AQP5, ARAP1, AREL1, ARF4, ARFGEF2, ARFIP2, ARHGAP11A, ARHGAP17, ARHGAP22, ARHGAP24, ARHGAP42, ARIH1, ARIH2, ARL1, ARL2, ARL2-SNX15, ARL2BP, ARMC1, ARMC10, ARMC2, ARMC7, ARMC8, ARMC9, ARMH4,
ARPC1A, ARPC2, ARPC3, ARPP19, ARRDC4, ARSA, ARVCF, ARX, ASAP1, ASAP3, ASB16, ASB3, ASB8, ASCC2, ASH2L, ASTE1, ATAD5, ATG2A, ATOX1, ATP1A1-AS1, ATP1B2, ATP5F1D, ATP5F1E, ATP5MC1, ATP6AP2,
ATP6V0A2, ATP6V0B, ATP6V0C, ATP6V1E1, ATP6V1G1, ATP7A, ATP8B1, ATR, AURKB, AVL9, AVPR2, B4GALT5, BABAM2, BAG5, BAIAP3, BAX, BAZ1B, BBC3, BBLN, BBS10, BBS2, BBS4, BBS9, BCDIN3D, BCKDK,
BCL2L13, BCL2L2, BCL2L2-PABPN1, BDKRB2, BECN1, BEST1, BET1, BICC1, BICDL3P, BIN3, BKGD, BLCAP, BLOC1S4, BLZF1, BMF, BMP3, BMS1P4, BNIP2, BNIP3, BOLA3, BORCS7, BORCS7-ASMT, BORCS8, BORCS8-MEF2B, BPHL,
BPNT1, BRAP, BRD10, BRD3OS, BRF2, BSN-DT, BTBD1, BTD, C10orf53, C11orf21, C11ORF48, C11orf58, C11orf71, C12orf57, C14orf132, C15orf40, C17orf107, C17orf75, C19orf25, C1GALT1, C1GALT1C1, C1orf220, C1orf35, C1orf74, C20orf96,
C21orf91, C2CD3, C2CD4B, C2orf68, C3AR1, C3orf38, C3orf62, C5orf46, C5orf63, C6orf120, C6orf52, C6orf89, C8orf48, C9orf43, CACNB1, CACTIN, CACTIN-AS1, CAGE1, CAMK2B, CAMK2N2, CAMK4, CAMLG, CAMTA2, CAPN7, CAPNS1,
CAPZB, CARS1, CASP4, CASTOR3P, CATSPERT, CBR1, CBX2, CCDC102A, CCDC121, CCDC13, CCDC159, CCDC174, CCDC180, CCDC32, CCDC43, CCDC62, CCDC63, CCDC77, CCDC82, CCDC83, CCDC87, CCN4, CCNA1, CCNE1, CCNL2,
CCNT1, CCR1, CCT3, CCT6A2P, CD109, CD164, CD274, CD2BP2, CD302, CD99L2, CDC37L1, CDC42EP1, CDC42SE2, CDC73, CDCA5, CDH5, CDIPT, CDK11A, CDK11B, CDK5RAP1, CDK7, CDK8, CDKAL1, CDKL3, CDKL5,
CDKN2B-AS1, CEBPD, CEBPZ, CENPH, CEP112, CEP131, CEP135, CEP152, CEP290, CERS5, CFAP184, CFAP20, CFAP221, CFAP46, CFAP68, CFAP73, CFAP91, CFAP92, CGRRF1, CHAC2, CHCHD10, CHCHD3, CHKA, CHKB, CHKB-CPT1B,
CHMP2A, CHMP2B, CHMP4C, CHRD, CHRNA7, CHTF18, CHTF8, CHTOP, CHUK, CIAO3, CIB1, CIB3, CIMIP5, CIPC, CKAP2, CLCN4, CLCN5, CLEC11A, CLIP2, CLK2, CLNS1A, CLTB, CLTCL1, CLVS2, CMC2,
CMPK1, CMSS1, CMTM4, CMTR1, CNBP, CNOT11, CNOT4, CNTNAP2, COA3, COG2, COG8, COIL, COL16A1, COL5A2, COL5A3, COMMD1, COMMD3, COMMD3-BMI1, COPS3, CORO1A, CORO1B, CORO2A, COX4I1, COX7A1, COX7A2,
COXFA4L3, CPA6, CPAP, CPLANE1, CPSF1, CPSF2, CPSF6, CPSF7, CPTP, CRACDL, CREB3L4, CREBL2, CREG1, CRIP3, CRLS1, CRYBB2P1, CRYGN, CRYM, CSDC2, CSRP3, CST6, CSTA, CSTF3, CTAGE7P, CTDP1,
CTDSPL2, CTNND2, CTR9, CTSL, CTTNBP2NL, CTU2, CTXN2, CUX1, CWC25, CWH43, CX3CL1, CXCL1, CXCL14, CXCL3, CYB561D1, CYB561D2, CYB5A, CYB5R2, CYB5R3, CYBC1, CYCS, CYP4V2, CYRIB, DAGLA, DAPL1,
DAW1, DAZAP2, DBF4B, DBI, DCAF11, DCAF8, DCBLD1, DCC, DCHS1, DCN, DCUN1D2, DDI2, DDOST, DDX11, DDX21, DDX31, DDX3X, DDX41, DDX51, DDX52, DDX54, DDX55, DDX59, DDX60L, DECR2,
DEDD, DELE1, DERA, DGKD, DGKI, DHCR7, DHDDS, DHDH, DHFR, DHODH, DHRS4L2, DHRS7B, DHX29, DHX57, DHX8, DIS3, DISC2, DISP3, DKC1, DKFZP566F0947, DLG5, DLGAP1, DLGAP1-AS1, DMRT2, DMRTA2,
DMTF1, DNAAF3, DNAH7, DNAI3, DNAI4, DNAJB11, DNAJC25, DNAJC25-GNG10, DNAJC3, DNAJC30, DNAJC8, DOC2A, DOCK5, DOK4, DOK6, DOLK, DOLPP1, DORIP1, DPH2, DPH3, DPY30, DRAM2, DRC1, DRC11, DRP2,
DSC3, DTX3L, DUSP12, DUSP16, DUSP3, DUSP6, DUT, DYDC1, DYNC2H1, DYNC2I2, DYNLRB2, DYNLT1, DYNLT3, DYNLT5, E2F6, E2F7, EBF2, EBLN3P, EBP, ECE1, ECT2L, EDEM2, EDRF1, EEF1AKMT2, EEF1DP3,
EEIG2, EFCAB10, EFS, EHD1, EHHADH, EIF2B2, EIF2S2, EIF3A, EIF3L, EIF4G1, EIF5A, EIF6, ELAC2, ELL3, ELMO2, ELMOD2, ELMOD3, ELOA, EMC10, EMC8, EMID1, EMILIN2, EML5, EMSY, ENDOD1,
ENDOV, ENO4, ENPP1, ENTPD3, EPB41L4A, EPM2AIP1, EPRS1, ERBB2, ERCC2, ERCC6, ERCC6L, EREG, ERGIC3, ERICH1, ERICH6B, ERLIN2, ERN1, ERV3-1, ESCO1, ESM1, ESR2, ESRRA, EXO1, EXOSC1, EXOSC7,
FAAP100, FADS2, FADS3, FADS6, FAM111B, FAM120A2P, FAM120C, FAM124B, FAM131A, FAM133B, FAM149A, FAM149B1, FAM167A, FAM168B, FAM193B, FAM199X, FAM24B, FAM24B-CUZD1, FAM47E-STBD1, FAN1, FANCI, FASTKD2, FASTKD4, FAU, FAXC,
FAXDC2, FBF1, FBLL1, FBXL21P, FBXL22, FBXO17, FBXO25, FBXO48, FCF1, FCHO1, FCHSD1, FEM1B, FES, FFAR4, FGD4, FGFR2, FHIT, FIBP, FLJ30679, FLJ35024, FLJ37035, FLT3, FLVCR1, FMR1, FN3K,
FN3KRP, FNIP1, FOXA1, FOXD1, FOXG1, FOXO3, FOXRED2, FPGT, FPGT-TNNI3K, FRG1, FRG1BP, FRK, FRMPD1, FSBP, FSD1, FUBP1, FUNDC1, FZD1, FZD10, G2E3, GAB1, GABBR2, GABPB1-IT1, GADD45GIP1, GAK,
GALNT12, GALNTL6, GAN, GAS2L2, GAS7, GATA4, GATC, GATD3, GBA1LP, GBGT1, GBX1, GCC2, GCNT2, GDAP2, GDI2, GDPD2, GEMIN2, GEMIN4, GFOD2, GFRA2, GGACT, GGPS1, GGT1, GIMAP8, GINM1,
GIPC3, GJA3, GK, GLB1L, GLDC, GLIPR2, GLMN, GLRX5, GLYATL1, GM2A, GMDS, GMFB, GNA14, GNAO1, GNAS-AS1, GNG12, GNL2, GNL3, GNMT, GNS, GON4L, GOSR2, GPALPP1, GPAT4, GPATCH11,
GPD1, GPR155, GPR156, GPR83, GPRASP3, GPX3, GRAMD1A, GREM1, GRIA2, GRPEL2, GSTCD, GSTM2, GSTM4, GSX1, GTF2E1, GTF3C3, GTF3C5, GUCY1A2, GUF1, GUSBP5, GYG2P1, GYS1, H2AC15, H2AC20, H2BC18,
H2BC6, H2BP1, HACD4, HARS1, HAS3, HAUS6, HAUS7, HCN3, HDAC1, HDAC11, HDAC4, HDHD2, HEATR5A, HELZ2, HERC1, HERC3, HES2, HEXA-AS1, HIP1, HIPK3, HLF, HMGA1P7, HMGCL, HMGN2, HMOX1,
HMSD, HNRNPH3, HNRNPK, HNRNPLL, HOMEZ, HORMAD2, HOXB5, HOXC9, HPS3, HPS5, HPSE, HRH1, HS6ST3, HSBP1L1, HSD17B14, HSPA4, HSPA9, HTATSF1, HTR3E, HUNK, IDH3A, IDH3G, IFIH1, IFT38, IK,
IKZF5, IL12A, IL12RB1, IL1B, IL2RG, IL5RA, ILK, ILKAP, ILRUN, ING2, INKA1, INO80B, INO80B-WBP1, INTS1, INTS4P1, IP6K2, IQCH, IQGAP1, IRF1, IRX3, IRX6, ITGAX, ITPR1, ITPRIPL1, ITSN1,
JAKMIP1, JDP2, JPH2, JRKL, KANK2, KBTBD6, KBTBD8, KCNA4, KCNC4, KCNE3, KCNG1, KCNMB1, KCNN4, KCNS2, KCNT1, KCTD11, KCTD21, KCTD5, KDM1B, KDM6A, KDR, KIAA0319, KIAA0513, KIAA1328, KIF17,
KIF1B, KIF6, KIF7, KIRREL2, KLHDC7A, KLHDC8A, KLHL21, KLHL22, KLHL32, KLHL33, KMT2E-AS1, KRCC1, KRIT1, KRT222, KRT8, KRTAP10-5, LAGE3, LAMB2, LAMC3, LAMTOR1, LAMTOR4, LARP1B, LARS1, LDHC, LDHD,
LDLR, LENG8, LEPR, LEPROTL1, LGALS9, LGI3, LHFPL1, LIN7C, LINC00028, LINC00261, LINC00265, LINC01547, LINS1, LLPH, LMAN1, LMAN2, LMAN2L, LMF1, LOC100129961, LOC100130581, LOC100130855, LOC100130987, LOC100131347, LOC100131366, LOC100132273,
LOC100132707, LOC100190938, LOC100271702, LOC100272217, LOC100286938, LOC100287042, LOC100287765, LOC100288181, LOC100289361, LOC100289509, LOC100294362, LOC100302640, LOC100505894, LOC100506013, LOC100506083, LOC100506207, LOC100506368, LOC100506385, LOC100506660, LOC100506874, LOC100506930, LOC100506994, LOC100507055, LOC100507127, LOC100507250,
LOC100507462, LOC100507495, LOC100507564, LOC100507632, LOC145216, LOC147804, LOC152225, LOC158572, LOC254128, LOC257358, LOC283922, LOC284385, LOC284751, LOC284798, LOC285375, LOC285540, LOC285547, LOC285796, LOC338799, LOC339803, LOC388553, LOC388630, LOC389458, LOC399815, LOC400657,
LOC401588, LOC442421, LOC643037, LOC643733, LOC643770, LOC645212, LOC647323, LOC648987, LOC728024, LOC728066, LOC728084, LOC728558, LOC728724, LOC728752, LOC728819, LOC729506, LOC729911, LOC730102, LOC731223, LOC731275, LOC90834, LONRF1, LPAR1, LPAR4, LRP12,
LRRC1, LRRC27, LRRC75A, LRRTM1, LRWD1, LSM14A, LSM4, LSM7, LTBP3, LUC7L3, LY6S-AS1, LYPLA2, LYRM7, LYSMD3, LYSMD4, LZTFL1, MACF1, MAD2L1BP, MAGED1, MAGOH, MAGOHB, MAML2, MAN2B2, MANEAL, MANSC1,
MAP1LC3B2, MAP3K13, MAP3K7, MAPK1IP1L, MAPKAP1, MARCHF3, MARCHF5, MARK3, MARS1, MATCAP1, MBD2, MBD5, MBIP, MBTPS1, MCAT, MCCC2, MCEE, MCM10, MCM5, MCMBP, MCMDC2, MCOLN1, MCPH1, MDH2, MDK,
MDM4, MDN1, MEAF6, MECR, MED11, MED24, MEI1, MERTK, METAP1, METAP1D, METTL14, METTL17, METTL21A, METTL27, METTL2A, METTL2B, MFSD12, MICAL2, MID1, MIER1, MIGA2, MIMS1, MIR138-1, MIR142, MIR155HG,
MIR2117, MIR26A1, MIR3065, MIR3189, MIR34B, MIR3663, MIR3926-1, MIR3926-2, MIR3936HG, MIR425, MIR4515, MIR4799, MIR484, MIR632, MIR935, MIS18A, MKNK1, MLF1, MLH1, MLIP, MLLT1, MMACHC, MOB1A, MOB3A, MOCS2,
MOGAT1, MORC2-AS1, MORN1, MORN2, MOSPD2, MPP7, MPPE1, MRGPRE, MRM3, MRNIP, MROCKI, MRPL10, MRPL15, MRPL16, MRPL20, MRPL22, MRPL24, MRPL3, MRPL33, MRPL37, MRPL49, MRPL52, MRPS12, MRPS18A, MRPS24,
MRPS26, MRPS27, MRPS5, MRPS6, MRTFB, MRTO4, MSANTD4, MSL3B, MSRB1, MT1F, MT1L, MTA3, MTAP, MTARC1, MTARC2, MTERF1, MTG2, MTHFD2L, MTIF2, MTMR9, MTO1, MTX2, MUL1, MUSK, MVD,
MVK, MXD3, MYL5, MYLK3, MYMK, MYO18B, MYO5A, MYO6, MYOZ1, MYRF, N4BP2L2, NAA10, NAA20, NAA38, NAA40, NAE1, NAP1L2, NAPEPLD, NAPG, NAPRT, NARS2, NAT9, NCK1, NCOA7, NCOR2,
NCSTN, NDE1, NDST4, NDUFA10, NDUFA2, NDUFA3, NDUFA5, NDUFA6, NDUFA8, NDUFA9, NDUFAB1, NDUFAF6, NDUFAF7, NDUFB3, NDUFB5, NDUFB6, NDUFB7, NDUFS4, NDUFV3, NECAP1, NEFH, NEK11, NEK2, NEK6, NEMF,
NEO1, NEU4, NEURL3, NEXN, NFAM1, NFE2, NFKBIA, NFKBIB, NHLRC1, NHSL3, NIFK, NIPSNAP3B, NIT1, NKAPD1, NKAPL, NKD1, NLRP1, NME6, NME7, NOC3L, NOD1, NOL11, NOL12, NOP10, NOP14,
NOP53, NOPCHAP1, NOS1AP, NPEPPS, NPM1, NPY2R, NR1H2, NR4A3, NRM, NSMCE3, NT5C2, NT5M, NTHL1, NTNG2, NTRK3, NUCB2, NUDCD3, NUDT4B, NUDT6, NUP188, NUP214, NUP43, NXN, NXPE2, OAS2,
OAS3, OFD1, OGFRL1, OPA1, OR51T1, ORC3, ORC5, OSBP2, OSTM1, OTUD5, OTULIN, OVCA2, P2RY6, PABPC3, PACRGL, PAGR1, PAQR3, PAQR5, PARD3, PARD3B, PARS2, PAXBP1, PCDHA3, PCDHB10, PCDHB14,
PCDHB15, PCDHB4, PCDHB6, PCDHGA10, PCDHGA3, PCDHGA4, PCDHGB3, PCDHGC5, PCGF3, PCMTD1, PCNP, PCNT, PCOLCE, PCSK7, PCYOX1, PDAP1, PDCL3, PDSS1, PDZRN3, PEDS1, PEDS1-UBE2V1, PELO, PEPD, PEX11A, PEX6,
PFDN2, PGAP6, PGM2, PHB2, PHF2, PHF20L1, PHF24, PHOSPHO1, PHTF2, PHYHIPL, PIAS1, PICK1, PIGC, PIGM, PIK3C3, PINX1, PIP4P2, PIP5K1A, PISD, PITHD1, PKHD1L1, PKN2, PLA2G5, PLAC8, PLAUR,
PLCD3, PLCE1, PLCG1, PLCL2, PLEKHA1, PLGRKT, PLK1, PLLP, PLOD3, PMM1, PMPCB, PMS2, PMS2P3, PODNL1, POFUT1, POLA2, POLDIP2, POLE3, POLQ, POLR1F, POLR1H, POLR2D, POLR2M, POLR3E, POM121C,
POMK, POP1, POP4, POSTN, PPAN, PPAN-P2RY11, PPARA, PPCS, PPFIA1, PPIH, PPP1CA, PPP1R15B, PPP1R21, PPP1R35, PPP1R3D, PPP3CC, PPP4R2, PPP5C, PPP6C, PRAF2, PRDX4, PREP, PRKAB1, PRKACB, PRKN,
PRKRIP1, PRMT7, PRMT9, PROB1, PRORSD1P, PRPF19, PRPF8, PRR7, PRRC2C, PRRG4, PRXL2B, PSAT1, PSD2, PSMB2, PSMB5, PSMB6, PSMC1, PSMD12, PSMD14, PSMD2, PSMD5, PSMD9, PSMG1, PTGES3, PTGR1,
PTH2R, PTPN23, PUM1, PURA, PURG, PVALEF, PVR, PXYLP1, PYCR2, PYCR3, PYGB, QARS, QRFPR, RAB15, RAB28, RAB8B, RABL2B, RACGAP1, RAD51C, RAD54B, RAET1E, RAI14, RALA, RALGDS, RALGPS1,
RALY, RALYL, RANBP1, RANGAP1, RAPGEF2, RAPGEF3, RAPGEF5, RAPH1, RASSF3, RASSF5, RASSF7, RBM14, RBM14-RBM4, RBM19, RBM33, RBMS3, RBMX2, RBPMS2, RBSN, RCN2, RDH13, RECQL4, RELCH, RELL1, RELN,
RESF1, RETSAT, REXO1, REXO4, RFC5, RFPL3, RFX5, RGP1, RGS10, RGS16, RGS22, RHBDL2, RHCG, RHOBTB2, RHOBTB3, RHOJ, RHOT1, RHOV, RIMKLA, RIOX1, RIT1, RLF, RLIG1, RLN2, RNASEH1-DT,
RNASEH2A, RNASET2, RNF103-CHMP3, RNF123, RNF135, RNF166, RNF185, RNF19B, RNF207, RNF213, RNF4, RNF43, ROPN1L, RP9, RPAP3, RPL11, RPL14, RPL23, RPL29, RPL36, RPL36A, RPL36A-HNRNPH2, RPL38, RPL39L, RPS24,
RPS27L, RPS3, RPS3A, RPS4Y1, RPS6KB1, RPS7, RPSA, RPUSD4, RRAD, RSL1D1, RSPH4A, RSPRY1, RSU1, RTL5, RTN2, RUNDC3B, RUSF1, S100A16, SACM1L, SAMD10, SAMD12, SAMD9, SAP18, SAP30BP, SAPCD2,
SAR1A, SARM1, SARNP, SART1, SASS6, SAYSD1, SC5D, SCAF8, SCG3, SCN1B, SDHAF4, SDHAP3, SDHC, SDK1, SDR39U1, SDR42E1, SDSL, SEC23A, SEC23B, SEC24A, SEC31A, SEC31B, SELENOK, SEM1, SEMA3B,
SEMA3F, SEMA3G, SENP7, SEPSECS, SEPTIN10, SEPTIN5, SEPTIN7P2, SEPTIN7P9, SERHL2, SERINC1, SERINC3, SERP1, SERPINA5, SERTAD3, SETD6, SETDB1, SETDB2, SF3A1, SGSH, SGSM1, SH2D1B, SH2D3A, SH2D5, SH3BGRL2, SH3TC2,
SHARPIN, SHISA5, SHROOM4, SIGMAR1, SIRAL1, SIRT5, SIX6, SKA3, SKAP2, SKP2, SLA2, SLAMF9, SLC10A7, SLC12A4, SLC12A8, SLC15A2, SLC15A4, SLC16A5, SLC18A2, SLC18B1, SLC19A1, SLC19A2, SLC19A3, SLC22A16, SLC25A17,
SLC25A27, SLC25A3, SLC25A33, SLC26A11, SLC26A4, SLC27A6, SLC29A1, SLC2A14, SLC30A1, SLC30A9, SLC31A1, SLC35A2, SLC35A3, SLC35B2, SLC35D2, SLC35D3, SLC35E2B, SLC38A10, SLC38A11, SLC47A2, SLC48A1, SLC51B, SLC52A1, SLC5A6, SLC71A3P,
SLC7A6OS, SLC7A8, SLC9A8, SLC9C2, SLIT3, SLITRK3, SLITRK5, SLN, SMAGP, SMAP1, SMARCC1, SMC6, SMG1, SMIM10, SMIM10L2A, SMIM10L2B, SMIM15, SMIM8, SMNDC1, SMYD4, SNF8, SNHG15, SNRPB2, SNRPD1, SNRPG,
SNTG2, SNW1, SNX14, SNX16, SNX17, SNX22, SNX30, SNX32, SOBP, SOD2, SOX21, SP140L, SP6, SPA17, SPC25, SPCS2, SPG21, SPHK1, SPICE1, SPINT2, SPIRE1, SPMIP4, SPNS1, SPPL2B, SPRING1,
SPSB4, SQOR, SRBD1, SRGAP3, SRP68, SRPRA, SRRM2, SRRT, SRSF10, SRXN1, SS18, SSB, SSU72, ST3GAL3, STAG3, STAM, STARD8, STAT3, STAT6, STAU2, STEAP4, STIL, STMND1, STN1, STRIP1,
STRN3, STX12, STX16, STX16-NPEPL1, STX18, STX7, SUGT1, SULT1B1, SULT4A1, SUMO3, SUOX, SURF1, SWT1, SYAP1, SYCE2, SYF2, SYMPK, SYNGAP1, SYNJ2, SYT14, SZT2, TAC1, TADA2A, TAF1A, TAF1C,
TAF2, TAF3, TAF4B, TAF6L, TALDO1, TASP1, TBC1D8, TBC1D8B, TBC1D9, TBC1D9B, TBCD, TBCE, TBL3, TBPL2, TCAIM, TCEAL9, TCEANC, TCF7L1, TCIRG1, TCOF1, TECPR1, TEDC2, TEF, TEKT4, TENT2,
TENT4A, TERF1, TFPI, TGFA, TGFB1I1, TGIF1, TGS1, THADA, THBS4, THUMPD2, THYN1, TIAL1, TIGD7, TIMP1, TIPE1, TJAP1, TLE1, TLR5, TM9SF1, TM9SF4, TMA7, TMBIM1, TMBIM6, TMC5, TMCC1,
TMED10, TMED4, TMED9, TMEM108, TMEM11, TMEM115, TMEM126A, TMEM127, TMEM130, TMEM131, TMEM143, TMEM145, TMEM150C, TMEM161B, TMEM168, TMEM175, TMEM185B, TMEM186, TMEM212, TMEM215, TMEM221, TMEM232, TMEM267, TMEM41B, TMEM43,
TMEM47, TMEM50A, TMEM54, TMEM63B, TMEM64, TMEM70, TMEM9, TMPO, TMPRSS12, TMUB2, TMX3, TNFAIP8, TNFRSF1A, TNFSF11, TNFSF9, TNIP2, TNPO3, TOMM22, TOMM7, TONSL, TOP1, TOP1MT, TOR1A, TP53BP2, TP53INP2,
TP53RK, TPCN2, TPRA1, TPRKB, TRAIP, TRAM1L1, TRAPPC13, TRAPPC2L, TRAPPC6B, TRHDE, TRIM11, TRIM33, TRIM35, TRIM4, TRIM56, TRIM61, TRMT1, TRMT1L, TRMT44, TRMT61B, TRPC6, TRPM7, TRPV4, TSLIG2, TSLIG3B,
TSNARE1, TSPAN1, TSPAN10, TSPAN33, TSPAN9, TSR2, TTBK2, TTC14, TTC23L, TTC27, TTC38, TTC39B, TTC8, TTI1, TTK, TTLL6, TTLL7, TTN, TTPA, TTYH3, TUBA8, TUBE1, TUBGCP4, TUSC2, TVP23B,
TWSG1, TXNL4A, TYW1, TYW5, UACA, UAP1L1, UBA52, UBAP1, UBAP2L, UBB, UBC, UBE2K, UBE2V2, UBE3C, UBFD1, UBQLN2, UBR1, UBR4, UEVLD, UMPS, UNC13A, UNC5D, UNC93B1, UPK3A, UQCC1,
UQCRFS1, URB1-DT, USP16, USP18, USP31, USP49, USP51, USP6NL, UTP11, UTP18, UTP3, UTP4, VAMP3, VANGL2, VAPA, VCPIP1, VDAC3, VIT, VNN1, VPS11, VPS13C, VPS16, VPS29, VPS45, VPS50,
VPS51, VSNL1, VSTM2L, VTI1A, VWA5B2, VWA8, VXN, WAPL, WASHC4, WDPCP, WDR18, WDR20, WDR24, WDR25, WDR48, WDR55, WDR73, WDR77, WDR93, WFDC10A, WFS1, WNK4, WSCD1, WWOX, XAB2,
XG, XPC, XRN2, YBEY, YIF1B, YIPF4, YIPF5, YIPF6, YPEL3, YTHDF1, ZBED10P, ZBED4, ZBED5, ZBED8, ZBTB17, ZBTB35, ZBTB39, ZBTB44, ZC3H15, ZC3H8, ZCCHC10, ZCCHC24, ZDHHC20, ZDHHC4, ZER1,
ZFAT-AS1, ZFC3H1, ZFP3, ZFP30, ZFP37, ZFP69, ZFYVE1, ZMYND8, ZNF101, ZNF107, ZNF12, ZNF121, ZNF142, ZNF155, ZNF16, ZNF17, ZNF175, ZNF195, ZNF20, ZNF207, ZNF213, ZNF22-AS1, ZNF222, ZNF226, ZNF23,
ZNF239, ZNF25, ZNF256, ZNF264, ZNF266, ZNF28, ZNF286B, ZNF300, ZNF304, ZNF317, ZNF321P, ZNF324, ZNF358, ZNF382, ZNF408, ZNF416, ZNF43, ZNF454, ZNF461, ZNF468, ZNF48, ZNF501, ZNF502, ZNF503, ZNF512,
ZNF525, ZNF527, ZNF529, ZNF540, ZNF544, ZNF548, ZNF556, ZNF564, ZNF566, ZNF57, ZNF571, ZNF577, ZNF579, ZNF586, ZNF592, ZNF614, ZNF625, ZNF625-ZNF20, ZNF629, ZNF658, ZNF674, ZNF677, ZNF680, ZNF684, ZNF687,
ZNF691, ZNF706, ZNF709, ZNF71, ZNF726, ZNF75A, ZNF761, ZNF772, ZNF773, ZNF774, ZNF775, ZNF780B, ZNF785, ZNF791, ZNF8, ZNF813, ZNF83, ZNHIT1, ZSCAN16, ZSCAN21, ZSCAN9, ZSWIM8, ZWILCH, ZWINT
